# regulation of gene expression (GO:0010468)

Organism: Danio rerio
Source: FishEnrichr library GO Biological Process 2018
Set type: genes annotated to a Gene Ontology biological process

Genes (51):
atraid, ahnak, tp73, LOC101883779, prmt9, spty2d1, zfat, srpk1b, sp5l, mapk14b, srrm4, prmt5, prdm1a, klf17, nup133, bcl11bb, dpf3, bcl11ab, nr6a1a, prmt7, shha, si:ch211-113e8, sox3, prmt3, apbb3,
piwil2, apbb1, bcl11aa, bcor, srpk1a, LOC103910042, si:dkey-182i3, mapk14a, LOC556054, zfp64, prmt6, nr6a1b, wnt8a, lhx2b, dhx9, prmt1, sox7, prdm10, znf770, rfx3, sox2, gata1a, znf507, prmt2, gon4lb,
foxh1
